Transcription factor: Tcf19 (transcription factor 19)
Species: Mus musculus
Database: TFLink, small-scale evidence

Targets (1):
- Ccne1 (cyclin E1): inferred by curator [TRRUST]; PMID 29087512, 15051733
